microRNA set: Nabp1
Species: Mus musculus
Database: miEAA, miRTarBase mature

microRNAs (1):
- mmu-miR-30e-5p
